Organism: Saccharomyces cerevisiae S288C
Source: Alliance of Genome Resources disease annotations
Evidence codes: IEA electronic annotation

Associated genes (2):
- RPS27B (40S ribosomal protein eS27 RPS27B): implicated via orthology, IEA based on RPS27 (Hsa)
- RPS27A (40S ribosomal protein eS27 RPS27A): implicated via orthology, IEA based on RPS27 (Hsa)

Disease: Diamond-Blackfan anemia 17
A Diamond-Blackfan anemia that has material basis in heterozygous mutation in the RPS27 gene on chromosome 1q21.3.
Identifier: DOID:0111880
Synonyms: DBA17; RPS27-RELATED CONDITION; RPS27-related Diamond-Blackfan anemia
Parent terms: is a autosomal dominant disease; is a Diamond-Blackfan anemia
